# positive regulation of inclusion body assembly

Organism: Rattus norvegicus
Source: Gene Ontology annotations
Aspect: biological process
Evidence codes: IMP mutant phenotype

Any process that increases the rate, frequency, or extent of inclusion body assembly. Inclusion body assembly is the aggregation, arrangement and bonding together of a set of components to form an inclusion body.

Genes annotated directly (5):
- Hsf1 (heat shock transcription factor 1): involved in, IMP PMID:22216146
- Nox1 (NADPH oxidase 1): involved in, IMP PMID:23077033
- Cdc34 (cell division cycle 34, ubiquitin conjugating enzyme): involved in, IMP PMID:12401444
- Psmc5 (proteasome 26S subunit, ATPase 5): involved in, IMP PMID:18986984
- Psmc6 (proteasome 26S subunit, ATPase 6): involved in, IMP PMID:18986984

Further genes annotated to more specific terms (2):
Clu Apoe

Identifier: GO:0090261
Parent terms: is a positive regulation of cellular component biogenesis; is a positive regulation of cellular component organization; is a regulation of inclusion body assembly
Regulates: positively regulates inclusion body assembly
Child terms with annotated genes: positive regulation of neurofibrillary tangle assembly (2)
